# BENZAMIL

Organism: Homo sapiens
Source: DGIdb

Targets (8):
- ASIC1 (acid sensing ion channel subunit 1): blocker; GuideToPharmacology
- CYP2D6 (cytochrome P450 family 2 subfamily D member 6 (gene/pseudogene)): DTC
- DRD1 (dopamine receptor D1): DTC
- GAA (alpha glucosidase): DTC
- HIF1A (hypoxia inducible factor 1 subunit alpha): DTC
- HSD17B10 (hydroxysteroid 17-beta dehydrogenase 10): DTC
- PKD2L1 (polycystin 2 like 1, transient receptor potential cation channel): blocker; GuideToPharmacology
- THPO (thrombopoietin): DTC
